Organism: Macaca mulatta
Source: Gene Ontology annotations
Aspect: biological process
Evidence codes: IDA direct assay

Genes annotated directly (1):
- ADH1A2: involved in, IDA PMID:1618764

Further genes annotated to more specific terms (196):
A0A5F7ZPL9, ABCA1, ABCA5, ABCG1, ACER1, ACER2, ACER3, ACP3, ACSS2, ADH1B, ADH4, ADH6, AGK, AKR1A1, AKR1B1, AKR1C1, AKR1C2, AKR1D1, AKR7A2, ALDH1B1, ALDH3A2, ALPL, ANGPTL3, APOA1, APOA4,
APOA5, APOB, APOE, APOF, ARV1, ASAH1, ASAH2, AWAT2, CACNA1H, CBR4, CEL, CES2, CETP, CH25H, CLN6, CLN8, COQ2, COQ3, CYP11A1, CYP11B1, CYP11B2, CYP17A1, CYP1A1, CYP1A2, CYP1B1,
CYP1D1, CYP21A2, CYP27A1, CYP27B1, CYP2R1, CYP46A1, CYP7A1, DEGS2, DGAT1, DGAT2, DHCR24, DHCR7, DHDDS, DHRS3, DHRS7, EDNRB, FDFT1, FDX1, FDXR, G6PD, GBA1, GBA2, GCH1, GDE1, GDPD1,
GDPD2, GDPD3, GDPD4, GDPD5, GK, GK2, GK5, GPCPD1, HAO1, HMGCR, HMGCS1, HSD11B2, HSD17B6, IDH1, IDH2, IDH3A, IDH3B, IDH3G, IDI1, IMPA1, IMPA2, INPP5A, INPP5B, INSIG1, INSIG2,
IP6K1, IP6K2, IP6K3, IPMK, IPPK, ISYNA1, ITPK1, ITPKA, ITPKB, ITPKC, LBR, LCAT, LIPE, LOC100424103, LOC106996453, LOC695959, LOC699486, LOC705001, LOC711440, LOC713150, LOC713738, LOC720399, LOC722798, LRAT, LSS,
MIOX, MSMO1, MVD, MVK, NAAA, NAPEPLD, NSDHL, NUDT10, NUDT3, NUDT4, OCRL, PARK7, PCBD1, PCBD2, PCK1, PCK2, PECR, PGP, PIP4P1, PLB1, PLEK, PLPP1, PLPP3, PMVK, PNLIP,
PNPLA2, PNPLA4, PPIP5K1, PPIP5K2, PTS, QDPR, RBP4, RDH10, RDH11, RDH12, RDH13, RDH14, RDH16, RDH8, RETSAT, RPE65, SC5D, SCAP, SDR16C5, SDR9C7, SGPP1, SGPP2, SOAT1, SOAT2, SORD,
SPHK1, SPHK2, SPR, SPTLC1, SPTLC2, SPTLC3, SPTSSA, SQLE, SRD5A3, SREBF1, STAR, SULT1B1, SULT1C4, SULT1E1, SULT2A1, SULT2B1, THTPA, TKFC, TM7SF2, TPK1, TSKU

GO term: alcohol metabolic process
The chemical reactions and pathways involving alcohols, any of a class of compounds containing one or more hydroxyl groups attached to a saturated carbon atom.
Identifier: GO:0006066
Synonyms: alcohol metabolism
Parent terms: is a small molecule metabolic process
Child terms with annotated genes: polyprenol metabolic process (5); polyol metabolic process (72); primary alcohol metabolic process (74); alcohol catabolic process (26); alcohol biosynthetic process (69); tertiary alcohol metabolic process (15); secondary alcohol metabolic process (64); fatty alcohol metabolic process (2)
